Disease: cataract 13 with adult i phenotype
Species: Homo sapiens
Database: Alliance of Genome Resources disease annotations
Description: A cataract that has material basis in homozygous or compound heterozygous mutation in the GCNT2 gene on chromosome 6p24.
Identifier: DOID:0110242
Synonyms: adult i blood group phenotype; Adult i Blood Group with Congenital Cataract; ADULT i BLOOD GROUP WITH OR WITHOUT CONGENITAL CATARACT; CTRCT13; GCNT2-RELATED CONDITION
Parent terms: is a autosomal recessive disease; is a cataract
Evidence codes: IAGP association of genotype and phenotype

Associated genes (1):
- GCNT2 (glucosaminyl (N-acetyl) transferase 2 (I blood group)): implicated, IAGP
